Organism: Homo sapiens
Source: Enrichr library Rummagene signatures
Set type: gene sets mined from supplementary tables of open-access papers
Resource: https://rummagene.com/

Labelled up (25):
- PHB2 (prohibitin 2)
- MEIS3P1 (Meis homeobox 3 pseudogene 1)
- TLR4 (toll like receptor 4)
- TRIP6 (thyroid hormone receptor interactor 6)
- PSME1 (proteasome activator subunit 1)
- POU2F3 (POU class 2 homeobox 3)
- STK40 (serine/threonine kinase 40)
- RIPPLY2 (ripply transcriptional repressor 2)
- SRF (serum response factor)
- PSMC2 (proteasome 26S subunit, ATPase 2)
- SUSD4 (sushi domain containing 4)
- MEIS3 (Meis homeobox 3)
- PRKACA (protein kinase cAMP-activated catalytic subunit alpha)
- TWIST1 (twist family bHLH transcription factor 1)
- MEIS3P2 (Meis homeobox 3 pseudogene 2)
- MEF2C (myocyte enhancer factor 2C)
- LDB2 (LIM domain binding 2)
- PRKD1 (protein kinase D1)
- TCF7 (transcription factor 7)
- TXN (thioredoxin)
- TAF9 (TATA-box binding protein associated factor 9)
- TLE2 (TLE family member 2, transcriptional corepressor)
- TXK (TXK tyrosine kinase)
- PSMB5 (proteasome 20S subunit beta 5)
- TRIM6 (tripartite motif containing 6)

Set: PMC6547541-13059 2019 1713 MOESM2 ESM.xlsx-PageRank UP-Unnamed 41
Study: PMC6547541
